# protein C deficiency

Organism: Rattus norvegicus
Source: Alliance of Genome Resources disease annotations
Evidence codes: IEA electronic annotation; IEP expression pattern

A thrombophilia that is characterized by recurrent venous thrombosis and that has material basis in heterozygous mutation in the PROC gene on chromosome 2q14.

Associated genes (2):
- Proc (protein C, inactivator of coagulation factors Va and VIIIa): implicated via orthology, IEA based on PROC (Hsa)
- Serpine1 (serpin family E member 1): marker, IEP PMID:18182560

Identifier: DOID:3756
Synonyms: Hereditary Thrombophilia Due To Protein C Deficiency; Protein C Deficiencies
Parent terms: is a autosomal dominant disease; is a thrombophilia; is a blood protein disease; is a Inherited Blood Coagulation Disease
Child terms with annotated genes: Congenital Thrombotic Disease, due to Protein C Deficiency (1)
